Organism: Mus musculus
Source: MSigDB 2026.2.Mm, GO biological process

Members (5):
- Entpd5 (ectonucleoside triphosphate diphosphohydrolase 5)
- Galt (galactose-1-phosphate uridyl transferase)
- Uggt1 (UDP-glucose glycoprotein glucosyltransferase 1)
- Uggt2 (UDP-glucose glycoprotein glucosyltransferase 2)
- Ugp2 (UDP-glucose pyrophosphorylase 2)

Gene list: GOBP_UDP_ALPHA_D_GLUCOSE_METABOLIC_PROCESS
UDP-alpha-D-glucose metabolic process
Exact source: GO:0006011
